symbiont-mediated evasion of host immune response
Candida albicans SC5314, Gene Ontology annotations

A process by which an organism avoids the effects of the host organism's immune response. The host is defined as the larger of the organisms involved in a symbiotic interaction.

Identifier: GO:0042783
Synonyms: evasion of host immune response; immune evasion
Parent terms: is a symbiont-mediated perturbation of host immune response; is a response to host immune response
Child terms with annotated genes: symbiont-mediated evasion of host innate immune response (1)
Aspect: biological process
Evidence codes: IEP expression pattern; IGI genetic interaction; IMP mutant phenotype; IPI physical interaction

Genes annotated directly (12):
- BST1: acts upstream of or within, IMP PMID:27708385
- CAP1 (DNA-binding transcription factor): acts upstream of or within, IMP PMID:15813733
- CPH1 (homeodomain family transcription factor): acts upstream of or within, IMP PMID:15813733
- CYR1 (adenylate cyclase): acts upstream of or within, IMP PMID:11694594
- EFG1 (KilA-N domain-containing central transcriptional regulator EFG1): acts upstream of or within, IMP PMID:15813733
- GPR1 (Gpr1p): acts upstream of or within, IMP PMID:27941860
- PRA1 (Pra1p): acts upstream of or within, IPI with UniProtKB:P08603 PMID:19850343
- SAP4 (Sap4p): acts upstream of or within, IEP PMID:9632257; IGI with CGD:CAL0001377, CGD:CAL0006694, CGD:CAL0006693 PMID:9632257
- SOD5 (Sod5p): acts upstream of or within, IMP PMID:15813733
- SSD1 (mRNA-binding translational repressor): acts upstream of or within, IMP PMID:18515753
- SSK1 (mitogen-activated protein kinase kinase kinase): acts upstream of or within, IMP PMID:15664927
- VPS11 (tethering complex subunit): acts upstream of or within, IMP PMID:16215175

Further genes annotated to more specific terms (1):
NMD5
